ifitm3
Homo sapiens, Harmonizome dataset GeneRIF Biological Term Annotations

interferon induced transmembrane protein 3. The protein encoded by this gene is an interferon-induced membrane protein that helps confer immunity to influenza A H1N1 virus, West Nile virus, and dengue virus. Two transcript variants, only one of them protein-coding, have been found for this gene. Another variant encoding an N-terminally truncated isoform has been reported, but the full-length nature of this variant has not been determined. [provided by RefSeq, May 2012] (NCBI Entrez Gene Database, 10410)

Set type: biological term
Association: gene-biological term associations from literature-supported statements describing functions of genes
Measurement: association by literature curation

Genes (9):
IFITM1 IFITM2 IFITM3 KLF4 NAMPT RSAD2 SETD7 SPP1 TEAD1
